autosomal dominant woolly hair
Homo sapiens, Alliance of Genome Resources disease annotations

A familial woolly hair syndrome that has material basis in heterozygous mutation in the KRT74 gene on chromosome 12q13.13.

Identifier: DOID:0111573
Synonyms: ADWH
Parent terms: is a autosomal dominant disease; is a familial woolly hair syndrome
Evidence codes: IAGP association of genotype and phenotype

Associated genes (1):
- KRT74 (keratin 74): implicated, IAGP
